negative regulation of CD8-positive alpha-beta T cell activation
Homo sapiens, miEAA, miRPathDB GO Biological process mature

microRNAs (1):
hsa-miR-200b-3p
